# THAP4 (THAP domain containing 4)

Organism: Homo sapiens
Source: ChEA3 tissue library, lymphatic
Content: genes co-expressed with the factor in samples of this tissue

Co-expressed genes (300):
BTBD6, DOHH, DGCR6L, YIF1A, SF3B5, BCAP31, PEMT, MRPL38, MRPL43, ISOC2, TMEM150A, MRPS26, CISD3, HMOX2, NAXE, ENDOG, DDX49, POLR2E, NFKBIL1, PUF60, SURF1, FDX2, TBL3, BABAM1, SLC39A13,
AVEN, HMGCL, RNH1, RASSF7, CPTP, AURKAIP1, NTMT1, TMEM203, MCRIP1, TRAP1, SIGMAR1, CRYL1, GPS1, ECI1, PEF1, GSS, PTDSS2, SSNA1, TSPO, APRT, KPTN, SARS2, TTLL12, PRKCSH, FBXW5,
RABGGTA, MCRS1, NDUFA11, PSMB4, RIC8A, EMD, SSR2, PRADC1, MRPL12, HSPBP1, UBAC1, SLC27A4, EIF3G, CYC1, MACROD1, LMAN2, AKR7A2, SLC25A11, PTPA, ENTPD6, ZNF524, DHRS11, BRMS1, AKT1S1, DAP,
TSR3, ERGIC3, HSD17B8, TOMM40L, GIPC1, HS1BP3, RPP25L, RHBDD2, ACOT2, MCAT, BCS1L, AIMP2, PSKH1, CTSA, MRPL2, MRPL28, NECAB3, LYPLA2, SEC61A1, MVB12A, NAPA, C16orf86, TUSC2, HINT2, FAM174C,
HGH1, DOLK, C19orf53, CYB5D2, NDUFB11, RTL8C, GFUS, ABHD8, MVD, C8orf82, DXO, POLR2L, CDC42EP1, MRPL21, ZFTRAF1, ROMO1, PTGES2, SCRN2, NCLN, AAAS, ZNF837, PGAP6, EDF1, GPR137, B3GAT3,
HRAS, CDC34, PRR7, AP2S1, FAHD1, ZNHIT2, ARMC6, SHBG, WDR45B, FBXL15, MRPL4, ARF5, RFNG, RAB5IF, FPGS, NAGLU, MAP2K2, ARPC1A, CRAT, ZNF768, BTD, MPND, FAM234A, SRPRB, RNF5,
CDC37, SLC25A1, POLD2, STX10, MYDGF, THEM6, TMEM214, TST, LIN37, MRPL24, PHPT1, DDT, ZNF787, CIAO2B, NDUFB9, NDUFA8, LIN7B, PEX16, GALT, NUDT16L1, NDUFA13, SLC39A7, TMEM161A, EIF3K, ZNF579,
PRAF2, TRIM3, PRDX2, MRPL41, SDF4, SPR, MRPL40, STX5, LRRC14, TMEM9, SELENOO, DAD1, NDUFB7, SMG5, TPRN, TMEM115, SURF2, AGPAT1, EIF5A, REXO4, FAM167B, FLOT1, BSG, MSRB2, COA4,
RILP, MRPL58, BNIP3, SSH3, NUDT8, COX6A1, MRPS24, SLC33A2, COMTD1, METTL26, RBM42, ABHD14B, PYCR3, CTU2, PEBP1, TBL2, ANO7L1, SLC45A1, THAP11, LRRC75B, PIGQ, VPS28, SQSTM1, EVA1B, CRELD1,
TMUB1, TXN2, VAMP5, RER1, TMEM205, FLYWCH2, TSSC4, MDH2, AC007325.4, TUBG2, HIGD2A, KCNF1, MRPS34, MPST, HSD11B1L, NDUFB10, C1orf122, UCK1, FLAD1, RETSAT, TAF6L, R3HCC1, CIAPIN1, TACO1, ECHS1,
NSDHL, POLR2I, INPP5K, B3GALT6, SHARPIN, PPP4C, TMEM63B, USP5, DRC4, HACL2, PREB, TMEM250, NT5C3B, PSMD3, TOLLIP, NHP2, TAX1BP3, ARHGDIA, ZNF668, SDHA, MZT2B, GPKOW, TMEM53, FBXL6, ALKBH7,
COA3, NPM3, ERI3, ABCC6P2, PHETA1, SUMF2, SLC2A4RG, C6orf136, IPO4, SNPH, TMEM187, NOSIP, FAM3A, BFSP1, MRPL18, PCCB, PPP1R26, BOK, RNF208, PDHA1, TMEM198, IQGAP3, WDR18, LRRC73, MICOS13
